UUUCAGU
Gallus gallus, miEAA, miRBase Seed family mature

microRNAs (2):
gga-miR-6693-3p, gga-miR-30a-3p
